# intrinsic component of mitochondrial inner membrane

Organism: Homo sapiens
Source: Harmonizome dataset GO Cellular Component Annotations
Set type: cellular component
Association: gene-cellular component associations from curated gene annotations
Measurement: association by literature curation

The component of the mitochondrial inner membrane consisting of the gene products that have some covalently attached part (e.g. peptide sequence or GPI anchor) which spans or is embedded in one or both leaflets of the membrane. (Gene Ontology, GO_0031304)

Genes (16):
- COA1 (cytochrome c oxidase assembly factor 1)
- COA3 (cytochrome c oxidase assembly factor 3)
- COX18 (cytochrome c oxidase assembly factor COX18)
- DHODH (dihydroorotate dehydrogenase (quinone))
- ETFDH (electron transfer flavoprotein dehydrogenase)
- L2HGDH (L-2-hydroxyglutarate dehydrogenase)
- MCU (mitochondrial calcium uniporter)
- MCUB (mitochondrial calcium uniporter dominant negative subunit beta)
- MCUR1 (mitochondrial calcium uniporter regulator 1)
- PPOX (protoporphyrinogen oxidase)
- PTPMT1 (protein tyrosine phosphatase mitochondrial 1)
- SMDT1 (single-pass membrane protein with aspartate rich tail 1)
- TIMM17A (translocase of inner mitochondrial membrane 17A)
- TIMM17B (translocase of inner mitochondrial membrane 17B)
- TIMM23 (translocase of inner mitochondrial membrane 23)
- TMEM11 (transmembrane protein 11)

Link: http://amigo.geneontology.org/amigo/term/GO:0031304
